# phosphatidylinositol 3-kinase complex, class III, type I

Organism: Drosophila melanogaster
Source: Gene Ontology annotations
Aspect: cellular component
Evidence codes: IBA biological aspect of ancestor; IDA direct assay; IEA electronic annotation; ISS sequence or structural similarity; NAS non-traceable author statement

A class III phosphatidylinositol 3-kinase complex that is involved in autophagy. In budding yeast, this complex consists of Vps30p, Vps34p, Apg14p and Vps15p.

Genes annotated directly (4):
- Vps15 (Vacuolar protein sorting 15): part of, IDA PMID:18474623; NAS PMID:22562043; IBA
- Pi3K59F (Phosphatidylinositol 3-kinase 59F): part of, IDA PMID:18474623; NAS PMID:22562043; IBA; IEA
- Atg6 (Autophagy-related 6): part of, IDA PMID:18474623; NAS PMID:22562043; IBA
- Atg14 (Autophagy-related 14): part of, NAS PMID:22562043; ISS

Identifier: GO:0034271
Synonyms: autophagy-specific phosphatidylinositol 3-kinase (PtdIns3K) complex
Parent terms: is a phosphatidylinositol 3-kinase complex, class III
